Organism: Sus scrofa
Source: Gene Ontology annotations
Aspect: biological process
Evidence codes: IEA electronic annotation

Genes annotated directly (1):
- NPHP3 (nephrocystin 3): involved in, IEA

GO term: determination of intestine left/right asymmetry
Determination of the asymmetric location of the intestine loops with respect to the left and right halves of the organism.
Identifier: GO:0071908
Parent terms: is a determination of digestive tract left/right asymmetry
